# ZFX-17448993

Organism: Mus musculus
Source: Enrichr library ESCAPE
Set type: gene sets from embryonic stem cell studies: binding targets, perturbation responses, interactions and screen hits
Resource: http://www.maayanlab.net/ESCAPE/

Up-regulated or higher (94):
Acer3, Nat8f2, Tet2, Jam2, 1810062G17Rik, Atp1b2, Pard3b, Cibar1, Myo1f, Clec1a, 2610020P09Rik, 6230426I18Rik, Aqr, Zfp352, Rab26, Obscn, Sned1, Pax1, Irx4, Oog3, Ceacam1, Atp2a3, Nr0b1, Tbx19, Bnipl,
Uqcc1, 2210016H18Rik, Fgf4, Fam135a, Sema3f, Cd164l2, Sall1, Krtap4-13, Spz1, Fcho1, LOC639910, Scamp1, Ubash3a, Thnsl2, Ces2e, Ercc8, Lgals6, Kdelr1, Urah, Usp17la, AU046084, Leap2, Calca, Pla2g2e, Speer4cos,
Nphs1, Nup210, Msantd5f1, Grik5, Spink1, Pycard, Tbx3, Igkc, Lefty2, Mvb12b, Barhl2, Aass, GM10114, Syt16, Trmt1l, BC061212, Galnt3, Ebi3, Clcn2, Cabcoco1, Gm13238, 9530025L08Rik, LOC100048362, Eqtn, Mtmr7,
Ubtfl1, Map1lc3b, Mtss1, Scara5, 4930485G23Rik, Olfml1, LOC100045988, Ptch1, Trh, Zfx, Fgl1, Bltp1, Srgn, D8Ertd54e, Slc6a13, Mcc, 2610021J01Rik, Gm11544, Soat2

Down-regulated or lower (206):
Sypl2, Ptgs2, Nr2f1, Sult1d1, Rhob, D4Ertd76e, Il15ra, C030027H14Rik, Mmp3, Fbn2, Nupr1, Nbl1, Pcdhb17, Socs5, Lox, LOC640441, Mmd, Ltbp3, Ubash3b, Igfbp5, Cnn1, Vwa5a, Diras1, Il1r1, AU018778,
Prickle1, Capn2, Bgn, BC028777, Pla2g4a, Lrrk1, Arl4c, Sfxn3, Anxa3, Nox4, Tpm2, Nexn, Ifi202b, Jdp2, A130040M12Rik, Mast4, Adamts6, Jak2, Nts, Plek, Palld, Cav2, Lrrn1, Rnf128, Ankrd1,
4833428L15Rik, Fat4, Igf1r, Grin3a, 4632409D06Rik, Sash1, Cyp2b10, Mef2c, Pappa, C030023E24Rik, Prr5l, Gap43, Bag2, Sh3bgrl, Myh7, Ttc28, Ifit2, Ndrg4, Erc2, Ptprd, Cpeb2, Man1a, Vgll3, Cp, Npas4,
Acta2, Flnc, Phlda1, Spout1, Tbc1d8b, Ap1s2, Anxa5, Filip1l, Slit2, Zhx3, Itga7, Foxd2, Cdh10, Actc1, Greb1, Qsox1, Col3a1, Nnat, Scn2a, Lgals7, Marcks, Afp, Pcdh18, Lce1h, Ube2e2,
Ccdc80, Adamts5, Adamts1, Ctnnd2, Ets1, Atrnl1, Myo1b, Vcan, Dixdc1, Sdcbp, Aif1l, Klhl30, Pcdhb22, Rgs16, Hbb-bh1, Cd24a, Maff, Tgfbi, Nuak1, D030007L05Rik, Rnase4, Tmcc3, Cryab, Lats2, Xist, Vit,
Pmp2, Itpkb, Timp3, Rasa3, Pcsk5, Tgfb2, Pou3f4, Svs6, Serpine1, Pdzrn3, Dab2, Cd109, Otud1, Parp3, Sprr3, Ptx3, Ang, Nog, Adgra2, Mir100hg, Gpx8, Tll1, LOC100046817, Dnajb4, Epha7,
Gpr146, Igfbp4, LOC677213, Cpne2, Bcl11a, Bach2, Cyp1b1, Ch25h, Hbb-y, Nrp1, Ccn1, B130021B11Rik, Thsd4, Bdh1, Ikzf2, Igf2bp2, BC030500, Vopp1, Papss2, Mmp13, Fosl2, Specc1, Plagl1, Ccn4, Litaf,
Col11a1, Col4a6, Procr, Dock4, Gsn, Adamts4, Snx7, Atxn1, 1110046J04Rik, Prm3, Cdh13, Col1a2, Rhoj, Errfi1, Cxcl1, 2310024H09Rik, Col4a5, Mlkl, Pcdhb19, D530037P16Rik, Ints6, Gdnf, 3010001F23Rik, Maf, AU014876,
Edil3, Tgfb1i1, Sox11, Zeb2, Ier3

Study: PMID:17448993
